GOBP_POSITIVE_REGULATION_OF_TOR_SIGNALING
Homo sapiens, MSigDB 2026.2.Hs, GO biological process

positive regulation of TOR signaling

Exact source: GO:0032008

Members (87):
- NCKAP1L (NCK associated protein 1 like)
- CASTOR1 (cytosolic arginine sensor for mTORC1 subunit 1)
- SEC13 (SEC13 homolog, nuclear pore and COPII component)
- MAT2A (methionine adenosyltransferase 2A)
- SRMS (src-related kinase lacking C-terminal regulatory tyrosine and N-terminal myristylation sites)
- KRAS (KRas proto-oncogene, GTPase)
- HTR6 (5-hydroxytryptamine receptor 6)
- TBK1 (TANK binding kinase 1)
- CSNK1A1 (casein kinase 1 alpha 1)
- LAMTOR1 (late endosomal/lysosomal adaptor, MAPK and MTOR activator 1)
- OTUD5 (OTU deubiquitinase 5)
- LIN28A (lin-28 RNA binding posttranscriptional regulator A)
- GOLPH3 (golgi phosphoprotein 3)
- RBX1 (ring-box 1)
- F3 (coagulation factor III, tissue factor)
- F7 (coagulation factor VII)
- USP6 (ubiquitin specific peptidase 6)
- CTNS (cystinosin, lysosomal cystine transporter)
- CUL3 (cullin 3)
- ATP6V1D (ATPase H+ transporting V1 subunit D)
- CLEC16A (C-type lectin domain containing 16A)
- GPR137C (G protein-coupled receptor 137C)
- WDR24 (WD repeat domain 24)
- LAMTOR3 (late endosomal/lysosomal adaptor, MAPK and MTOR activator 3)
- RNF167 (ring finger protein 167)
- LAMTOR5 (late endosomal/lysosomal adaptor, MAPK and MTOR activator 5)
- RHEBL1 (RHEB like 1)
- SRC (SRC proto-oncogene, non-receptor tyrosine kinase)
- AKT1 (AKT serine/threonine kinase 1)
- RRAGB (Ras related GTP binding B)
- SYK (spleen associated tyrosine kinase)
- SEH1L (SEH1 like nucleoporin)
- ATP6V0C (ATPase H+ transporting V0 subunit c)
- LEP (leptin)
- PIH1D1 (PIH1 domain containing 1)
- GPR137 (G protein-coupled receptor 137)
- PIM1 (Pim-1 proto-oncogene, serine/threonine kinase)
- EP300 (EP300 lysine acetyltransferase)
- FLCN (folliculin)
- ATP6V1A (ATPase H+ transporting V1 subunit A)
- PIK3CA (phosphatidylinositol-4,5-bisphosphate 3-kinase catalytic subunit alpha)
- MLST8 (MTOR associated protein MLST8)
- RHEB (Ras homolog, mTORC1 binding)
- SAMTOR (S-adenosylmethionine sensor upstream of mTORC1)
- WDR59 (WD repeat domain 59)
- RPS6KB1 (ribosomal protein S6 kinase B1)
- RRAGC (Ras related GTP binding C)
- RRAGA (Ras related GTP binding A)
- ATP6V1E1 (ATPase H+ transporting V1 subunit E1)
- LAMTOR2 (late endosomal/lysosomal adaptor, MAPK and MTOR activator 2)
- ATP6AP1 (ATPase H+ transporting accessory protein 1)
- WAC (WW domain containing adaptor with coiled-coil)
- GAS6 (growth arrest specific 6)
- MRAS (muscle RAS oncogene homolog)
- SIK3 (SIK family kinase 3)
- MIR199A1 (microRNA 199a-1)
- PIP4P1 (phosphatidylinositol-4,5-bisphosphate 4-phosphatase 1)
- FNIP2 (folliculin interacting protein 2)
- LARS1 (leucyl-tRNA synthetase 1)
- GPR155 (G protein-coupled receptor 155)
- USP4 (ubiquitin specific peptidase 4)
- USP9X (ubiquitin specific peptidase 9 X-linked)
- OTUB1 (OTU deubiquitinase, ubiquitin aldehyde binding 1)
- F10 (coagulation factor X)
- TREM2 (triggering receptor expressed on myeloid cells 2)
- RICTOR (RPTOR independent companion of MTOR complex 2)
- XBP1 (X-box binding protein 1)
- OTUD7B (OTU deubiquitinase 7B)
- OGT (O-linked N-acetylglucosamine (GlcNAc) transferase)
- RPTOR (regulatory associated protein of MTOR complex 1)
- CCL5 (C-C motif chemokine ligand 5)
- HDAC3 (histone deacetylase 3)
- SLC38A9 (solute carrier family 38 member 9)
- SMCR8 (SMCR8-C9orf72 complex subunit)
- KLHL22 (kelch like family member 22)
- STAMBPL1 (STAM binding protein like 1)
- ATP6V0D1 (ATPase H+ transporting V0 subunit d1)
- RRAGD (Ras related GTP binding D)
- SESN2 (sestrin 2)
- GPR137B (G protein-coupled receptor 137B)
- PRMT1 (protein arginine methyltransferase 1)
- FNIP1 (folliculin interacting protein 1)
- MIOS (meiosis regulator for oocyte development)
- USP32 (ubiquitin specific peptidase 32)
- LAMTOR4 (late endosomal/lysosomal adaptor, MAPK and MTOR activator 4)
- RELN (reelin)
- ARF5 (ARF GTPase 5)
